Drugs and their targets in the Therapeutic Target Database (DSigDB)
Organism: Homo sapiens

CHEMBL392209: inhibitor of TYR
5-cyclohexyl-1,3,4-oxadiazole-2-thiol: inhibitor of TYR
CHEMBL467890: inhibitor of TYR
S-[2-(2-methylanilino)-2-oxoethyl] carbamothioate: inhibitor of TYR
CHEMBL248499: inhibitor of TYR
CHEMBL259767: inhibitor of TYR
CHEMBL226494: inhibitor of TYR
CHEMBL1269349: inhibitor of TYR
5-Phenyl-1,3,4-oxadiazole-2-thiol: inhibitor of TYR
Kazinol F: inhibitor of TYR
Tropolone: inhibitor of TYR
3-(5-Mercapto-[1,3,4]oxadiazol-2-yl)-phenol: inhibitor of TYR
Urea, N-hydroxy-N'-phenyl-: inhibitor of TYR
hinokitiol: inhibitor of TYR
CHEMBL401925: inhibitor of TYR
CHEMBL256868: inhibitor of TYR
CHEMBL1087322: inhibitor of TYR
a-thujaplicine: inhibitor of TYR
CHEMBL256865: inhibitor of TYR
CHEMBL499124: inhibitor of TYR
CHEMBL1269401: inhibitor of TYR
SRI-224: inhibitor of TYR
5-Phenyl-1,3,4-thiadiazole-2-thiol: inhibitor of TYR
CHEMBL228162: inhibitor of TYR
CHEMBL195217: inhibitor of TYR
CHEMBL206902: inhibitor of TYR
Oxyresveratrol: inhibitor of TYR
CHEMBL246622: inhibitor of TYR
CHEMBL593832: inhibitor of TYR
kazinol C: inhibitor of TYR
Pevonedistat: inhibitor of UBA3; drug s of UBA3
AGN-PC-0MVHGF: inducer of UCP1, UCP2
N-butylgalactonojirimycin: inhibitor of UGCG
Miglustat: inhibitor of UGCG; drug s of UGCG
uridine derivative, 43: inhibitor of UMPS
6-hydroxyuridine 5'-(dihydrogen phosphate): inhibitor of UMPS
5-fluoro-6-iodo-UMP: inhibitor of UMPS
uridine derivative, 41: inhibitor of UMPS
6-Amino-5-Fluorouridine 5'-(Dihydrogen Phosphate): inhibitor of UMPS
CHEMBL1163463: inhibitor of UTS2R
